Gene class: Single cell expression cluster 89: Adipocytes - Lipid metabolism
Species: Homo sapiens
Database: Human Protein Atlas

Genes (142):
ACACB, ACKR4, ACO1, ACOT6, ACSS2, ACSS3, ACTBL2, ACVR1C, ADAM21, ADAMTS12, ADCY6, ADIPOQ, AIFM2, AKT2, ANGPT1, ANO6, AQP7, AQP7B, BPHL, C19orf12, C1QTNF7, CAV2, CIDEC, COPG2, CSAD,
DGAT2L6, DLAT, DMGDH, DNAJC14, EBF1, ECHDC1, ECM2, EEPD1, EHBP1, ELMOD3, ENSG00000203546, ENSG00000239395, ENSG00000249209, ENSG00000258529, ENSG00000258728, ENSG00000267318, FAM13A, FAM199X, FGF8, FIZ1, FOXN4, FUT4, FZD4, GABRE, GHR,
GLRX, GNAI1, GPAM, GPD1, GRK3, GSTM2, GYG2, HACD2, HACL1, ING5, INTS10, IRS1, KATNAL1, KCNIP2, KCNU1, KIF7, KLB, L3HYPDH, LAMA4, LARP1, LGALS12, LHCGR, LIMA1, LIPE, LPL,
LRRIQ3, LRRN3, LVRN, MACROH2A2, MAGEA10, MDFIC, MKRN2OS, MLXIPL, MRAP, MRAS, MTHFD1, NDUFC2-KCTD14, NHLRC3, NPY1R, NPY5R, NUDT6, OGA, OR10V1, OR13G1, OR1C1, PC, PDCD1LG2, PDE3B, PDE8B, PDHX,
PEX19, PFKFB1, PHLDB1, PLIN1, PLIN4, PNPLA2, POLI, PPP2R1B, PXDN, REPIN1, RHOBTB3, RNF111, SDHAF4, SETMAR, SH2B1, SIK2, SLC15A5, SLC19A3, SLC25A16, SLC7A10, SOX5, SPIN2A, SYNE3, TBC1D2B, TET1,
TEX54, TLN2, TMEM132C, TMEM135, TMEM164, TRARG1, TRHDE, TSEN2, USP33, VKORC1L1, WDPCP, WDR41, WNT8B, ZBED3, ZNF117, ZNF580, ZNF740
